FAM217B (Homo sapiens): relations recorded in MSigDB transcription factor motif sets

FAM217B has its expression controlled by AR; CEBPA; CEBPB; E4F1; GATA4; IL10; MEIS1; OR5I1; PAX3; REPIN1; SP1; TFAP4; TGIF1.